adrenal gland disease
Rattus norvegicus, Alliance of Genome Resources disease annotations

An endocrine system disease that is located in the adrenal gland.

Identifier: DOID:9553
Synonyms: adrenal gland diseases
Parent terms: is a endocrine system disease
Child terms with annotated genes: congenital adrenal hyperplasia (16); familial glucocorticoid deficiency (4); corticosteroid-binding globulin deficiency (1); adrenal cortex disease (36); Adrenal Gland Neoplasms (6); Adrenal Insufficiency (32)
Evidence codes: IEA electronic annotation; IEP expression pattern

Associated genes (10):
- Bax (BCL2 associated X, apoptosis regulator): marker, IEP PMID:21161352
- Bcl2 (BCL2, apoptosis regulator): marker, IEP PMID:21161352
- Cd14 (CD14 molecule): marker, IEP PMID:22081818
- Cyp11b3 (cytochrome P450, family 11, subfamily b, polypeptide 3): implicated via orthology, IEA based on CYP11B2 (Hsa)
- Ly96 (lymphocyte antigen 96): marker, IEP PMID:22081818
- Msr1 (macrophage scavenger receptor 1): marker, IEP PMID:22081818
- Pla2g2a (phospholipase A2 group IIA): marker, IEP PMID:21161352
- Rhcg (Rh family, C glycoprotein): marker, IEP PMID:21415155
- Scnn1b (sodium channel epithelial 1 subunit beta): implicated via orthology, IEA based on SCNN1B (Hsa)
- Tlr4 (toll-like receptor 4): marker, IEP PMID:22081818

Further genes annotated to more specific terms (71):
Abcd3 Pde11a Pomc Cdkn1c Igfbp3 Slc12a1 Hsd3b3 Ptn Mmp2 Tp53 Mc2r Cyp11b1 Mmp9 Armc5 Bsnd RT1-Db2 Gnas Cyp17a1 Clcn2 Pex5 Pole Hsd11b2 Elovl7 Elovl1 Por
Acsbg2 Cacna1h RT1-Bb Mrap RT1-B Ptpn22 Maged2 Clcnka RT1-Db1 Abcd2 Txnrd2 Serpina6 Nr0b1 Timp1 Igfals Drd2 Cyp21a1 Avpr1b Cybb Acox1 Hsd3b5 Clec16a Acsbg1 Acsbg3 Mmp10
Kcnj5 Gabra6 Aaas Cyp11a1 Hsd3b2 Tbx19 Abcd1 Cyp11b2 Pde8b Star Hsd3b5-ps1 Kdm1a Clcnkb Prkar1a Prkaca Nr3c1 Ren Ciita Nnt Kcnj1 Serpina1
